regulation of endosome organization
Mus musculus, Gene Ontology annotations

Any process that modulates the frequency, rate or extent of endosome organization.

Identifier: GO:1904978
Synonyms: regulation of endosome organisation
Parent terms: is a regulation of organelle organization
Regulates: regulates endosome organization
Child terms with annotated genes: negative regulation of endosome organization (1); positive regulation of endosome organization (3); regulation of intralumenal vesicle formation (3)
Aspect: biological process
Evidence codes: IEA electronic annotation; ISO sequence orthology; ISS sequence or structural similarity

Genes annotated directly (1):
- Tom1 (target of myb1 trafficking protein): involved in, ISS; IEA; ISO

Further genes annotated to more specific terms (4):
- Prkn (parkin RBR E3 ubiquitin protein ligase)
- Pld3 (phospholipase D family member 3)
- Pld4 (phospholipase D family member 4)
- Synj1 (synaptojanin 1)
